# Brain Atrophy

Organism: Homo sapiens
Source: Enrichr library GeDiPNet 2023
Set type: genes associated with a disease
Resource: http://gedipnet.bicnirrh.res.in/

Genes (65):
NDUFV1, WDR81, TREM2, TBCK, MBTPS2, NDUFA11, RNASEH2A, GRM7, WDR73, ALG13, NECAP1, XPA, CAPN1, FGFR3, TRMT5, ST7, NDUFS2, PGAP2, VCP, NDUFS1, TANGO2, ITPA, EPM2A, PTPN23, MAPT,
SYNJ1, SERAC1, NAXE, C9orf72, IFIH1, TREX1, USP9X, TIMM50, GRN, YME1L1, ADAT3, CAD, HGSNAT, SAMHD1, PODXL, ADAR, ASPA, NAGLU, KIF5B, HNRNPA2B1, KIF7, POLG, HNRNPA1, WWOX, PSEN1,
ST7-AS2, GLUL, GRID2, RNASEH2B, TPRKB, NHLRC1, AP4M1, TMEM106B, DNAJC6, NHLRC2, NDUFV2, CHMP2B, ZNF592, ZNF335, RNASEH2C
